Organism: Homo sapiens
Source: Probes & Drugs

Targets (10):
- HPGD (15-hydroxyprostaglandin dehydrogenase): biochemical pActivity 4.65
- ALDH1A1 (aldehyde dehydrogenase 1 family member A1): biochemical pActivity 4.4
- CHRM4 (cholinergic receptor muscarinic 4): biochemical pActivity 6.4
- ALOX15 (arachidonate 15-lipoxygenase): biochemical pActivity 5.0
- MAPT (microtubule associated protein tau): biochemical pActivity 4.35
- RORC (RAR related orphan receptor C): biochemical pActivity 6.05
- KDM4E (lysine demethylase 4E): biochemical pActivity 4.55
- TGR: biochemical pActivity 5.0
- SMN1 (survival of motor neuron 1, telomeric): biochemical pActivity 4.9
- HSD17B10 (hydroxysteroid 17-beta dehydrogenase 10): biochemical pActivity 5.1

Compound: ML108 Analog
